GAD Gene-Disease Associations
Organism: Homo sapiens
Source: Harmonizome
Gene-disease associations curated from genetic association studies

NKX2-5 (congenital heart disease; OMIM mapping confirmed by DO. [SN]. (Human Disease Ontology, DOID_1682))
GDF5 (fractures, bone; osteoarthritis; osteoarthritis, knee; disease cluster belonging to disease group metabolic (Genetic Association Database))
TLR2, TLR4 (eczema; food hypersensitivity; disease cluster belonging to disease group immune (Genetic Association Database))
ELOVL2, FADS1, FADS2, FADS3 (polyunsaturated fatty acids; disease cluster belonging to disease group metabolic (Genetic Association Database))
KCNQ1 (normal and arrhythmia; disease cluster belonging to disease group cardiovascular (Genetic Association Database))
CCR5 (biliary tract diseases; ischemia; disease cluster belonging to disease group metabolic (Genetic Association Database))
HFE (anemia, iron-deficiency)
HNMT (histamine n-methyltransferase activity; disease cluster belonging to disease group normalvariation (Genetic Association Database))
ACE, AGT, AGTR1 (albuminuria; cardiovascular diseases; diabetes mellitus, type 2; hypertension; kidney diseases; disease cluster belonging to disease group cardiovascular (Genetic Association Database))
MTHFR (leukemia, myelogenous, chronic, bcr-abl positive; leukemia, myeloid, acute; leukemias, acute myeloblastic; multiple myeloma; disease cluster belonging to disease group cancer (Genetic Association Database))
COL7A1 (epidermolysis bullosa dystrophica)
IL1A, IL1B, IL1RN (pesticide exposure ; vaccination response; disease cluster belonging to disease group other (Genetic Association Database))
MTHFR (adenoma; colorectal neoplasms; folic acid deficiency; disease cluster belonging to disease group cancer (Genetic Association Database))
COL1A1, CYP19A1, DBP, ESR1, VDR (fractures, spontaneous; osteoporosis, postmenopausal; disease cluster belonging to disease group metabolic (Genetic Association Database))
NCOA6 (birth weight; diabetes mellitus; disease cluster belonging to disease group metabolic (Genetic Association Database))
ABCA1, CETP, LPL (heart disease, ischemic; atherosclerosis, coronary; hyperlipidemia; disease cluster belonging to disease group cardiovascular (Genetic Association Database))
AR, ESR1, ESR2 (androgen levels; disease cluster belonging to disease group other (Genetic Association Database))
PAX2 (kidney size, newborn; disease cluster belonging to disease group renal (Genetic Association Database))
NPPA (diabetes, type 2; hypertension; diabetes, type 1; albuminuria; disease cluster belonging to disease group unknown (Genetic Association Database))
CYP1B1 (estrogen levels; disease cluster belonging to disease group normalvariation (Genetic Association Database))
ABCC11 (sweat gland diseases)
TNF (chronic periodontitis; periodontal attachment loss; periodontal pocket; disease cluster belonging to disease group immune (Genetic Association Database))
HLA-DRB1, SERPINA1 (alpha 1-antitrypsin deficiency; A plasma protein metabolism disease that has_material_basis_in defective production of the protease inhibitor alpha 1-antitrypsin (A1AT), leading to decreased A1AT activity in the blood and lungs, and deposition of excessive abnormal A1AT protein in liver cells. (Human Disease Ontology, DOID_13372))
F2, F5 (abortion, habitual; pregnancy complications, hematologic; thrombosis; disease cluster belonging to disease group reproduction (Genetic Association Database))
ARMS2, C2, CFH (diabetes mellitus, type 2; inflammatory bowel diseases; macular degeneration; prostatic neoplasms; disease cluster belonging to disease group metabolic (Genetic Association Database))
HLA-DQB1, HLA-DRB1 (pregnancy loss, recurrent; rhinitis; disease cluster belonging to disease group reproduction (Genetic Association Database))
INS (reduced insulin secretion; reduction in the production or release of the hormone secreted by beta cells of the pancreas that promotes glucose utilization, protein synthesis, and the formation and storage of neutral lipids (Mammalian Phenotype Ontology, MP_0003059))
BDNF (alzheimer's disease; parkinson's disease; multiple system atrophy; disease cluster belonging to disease group neurological (Genetic Association Database))
HLA-DQB1, HLA-DRB1, SYN3 (multiple sclerosis, chronic progressive; multiple sclerosis, relapsing-remitting; disease cluster belonging to disease group immune (Genetic Association Database))
CNR1 (abdominal pain; irritable bowel syndrome; disease cluster belonging to disease group unknown (Genetic Association Database))
